Beta3 integrin cell surface interactions
Homo sapiens, Harmonizome dataset PID Pathways

Link: http://public.ndexbio.org/#/network/c2800165-618d-11e5-8ac5-06603eb7f303
Set type: pathway
Association: protein-pathway associations from curated pathways
Measurement: association by literature curation

Genes (43):
- CCN1 (cellular communication network factor 1)
- CD47 (CD47 molecule)
- COL1A1 (collagen type I alpha 1 chain)
- COL1A2 (collagen type I alpha 2 chain)
- COL4A1 (collagen type IV alpha 1 chain)
- COL4A3 (collagen type IV alpha 3 chain)
- COL4A4 (collagen type IV alpha 4 chain)
- COL4A5 (collagen type IV alpha 5 chain)
- COL4A6 (collagen type IV alpha 6 chain)
- EDIL3 (EGF like and discoidin domains 3)
- F11R (F11 receptor)
- FBN1 (fibrillin 1)
- FGA (fibrinogen alpha chain)
- FGB (fibrinogen beta chain)
- FGG (fibrinogen gamma chain)
- FN1 (fibronectin 1)
- HMGB1 (high mobility group box 1)
- IBSP (integrin binding sialoprotein)
- ITGA2B (integrin subunit alpha 2b)
- ITGAV (integrin subunit alpha V)
- ITGB3 (integrin subunit beta 3)
- KDR (kinase insert domain receptor)
- L1CAM (L1 cell adhesion molecule)
- LAMA4 (laminin subunit alpha 4)
- LAMB1 (laminin subunit beta 1)
- LAMC1 (laminin subunit gamma 1)
- PDGFB (platelet derived growth factor subunit B)
- PDGFRB (platelet derived growth factor receptor beta)
- PECAM1 (platelet and endothelial cell adhesion molecule 1)
- PLAU (plasminogen activator, urokinase)
- PLAUR (plasminogen activator, urokinase receptor)
- PVR (PVR cell adhesion molecule)
- SDC1 (syndecan 1)
- SDC4 (syndecan 4)
- SPHK1 (sphingosine kinase 1)
- SPP1 (secreted phosphoprotein 1)
- TGFBI (transforming growth factor beta induced)
- TGFBR2 (transforming growth factor beta receptor 2)
- THBS1 (thrombospondin 1)
- THY1 (Thy-1 cell surface antigen)
- TNC (tenascin C)
- VEGFA (vascular endothelial growth factor A)
- VTN (vitronectin)
